Organism: Gallus gallus
Source: miRDB v6.0
Method: targets predicted by MirTarget, scored from 50 to 100; a score above 80 is most likely real

Predicted targets, score 80 to 90 (70):
ACP2 ADAMTSL2 ANKRD17 ARIH2 ARVCF BEND4 BTRC CA3 CADPS2 CALCR CDAN1 CDH11 CHAC2 CLDN8 CLOCK CNKSR3 COX16 CRCBL DCLRE1B DLG1 DPH5 DUSP3 EPS8 EYA2 FADS1
FBXL14 FUT11 GAB2 GPC5 GPR12 HAPSTR1 HEATR5A HNRNPU IGDCC3 IQCE KCND3 KLF12 LOC121106448 LOC428250 LPGAT1 MAML1 MAP3K14 MAP3K9 MAP4K4 NTRK3 PAX5 PEX13 PHF21B PIAS1 PLCB4
PRRX1 PTPN21 QSOX2 RAD51B RNF169 RPEL1 SCN2B SEC63 SFXN5 SGIP1 SIX5 SLITRK4 STRA8 STRN TBPL1 TOLLIP TTC39B USP12-like YAE1D1 ZFAND5

Predicted targets, score 90 to 100 (24):
DHRS3, FBXO41, HMGN1, KCNA6, KIAA1549, MED17, METTL11B, NDST2, NEMP2, OGFR, P2RX5, PCASP1, PTPRJ, RGS7BP, SELENOI2, SELENOO, SLC7A10, STX10, STX18, TMEM129, USP22, XKR6, ZBTB20, ZIC2

Transcript models since retired from RefSeq, score 80 or more (55):
- XM_015275159
- XM_015290295
- XM_004943322
- XM_004943321
- XM_015277146
- XM_015302343
- XM_015291102
- XM_004941184
- XM_015293589
- XM_015298878
- XM_015287629
- XM_015285640
- XM_015291613
- XM_015285396
- XM_015279781
- XM_015275161
- XM_015275168
- XM_015298876
- XM_004945948
- XM_004941182
- XM_015293588
- XM_004945983
- XM_421228
- XM_015284251
- XM_004943320
- XM_015291112
- XM_015287628
- XM_015291103
- XM_015291611
- XM_015275164
- XM_003642212
- XM_015279783
- XM_004941185
- XM_015291104
- XM_004948252
- XM_015291107
- XM_015294383
- XM_015291612
- XM_015292502
- XM_004942075
- XM_015293590
- XM_015283485
- XM_015291610
- XM_015298875
- XM_015283483
- XM_015275169
- XM_015288329
- XM_015285631
- XM_004941738
- XM_004945949
- XM_015291110
- XM_015281443
- XM_015291111
- XM_015291105
- XM_015298877

microRNA: gga-miR-1564-3p
